microRNA set: spliceosomal complex (GO:0005681)
Species: Homo sapiens
Database: miEAA, GO Annotations indirect mature

microRNAs (1191):
hsa-let-7a-2-3p hsa-let-7a-5p hsa-let-7b-5p hsa-let-7c-3p hsa-let-7c-5p hsa-let-7d-3p hsa-let-7e-5p hsa-let-7f-1-3p hsa-let-7f-2-3p hsa-let-7f-5p hsa-let-7g-3p hsa-miR-1-3p hsa-miR-1-5p hsa-miR-100-5p hsa-miR-103a-3p hsa-miR-105-5p hsa-miR-106a-3p hsa-miR-106a-5p hsa-miR-106b-5p hsa-miR-107 hsa-miR-10a-5p hsa-miR-10b-5p hsa-miR-1178-3p hsa-miR-1179 hsa-miR-1180-3p
hsa-miR-1184 hsa-miR-1185-1-3p hsa-miR-1185-2-3p hsa-miR-1197 hsa-miR-1205 hsa-miR-1206 hsa-miR-1207-5p hsa-miR-1208 hsa-miR-122-5p hsa-miR-1224-3p hsa-miR-1226-3p hsa-miR-1226-5p hsa-miR-1229-3p hsa-miR-122b-3p hsa-miR-122b-5p hsa-miR-1233-5p hsa-miR-1237-5p hsa-miR-1238-3p hsa-miR-1238-5p hsa-miR-124-3p hsa-miR-1245a hsa-miR-1245b-5p hsa-miR-1247-3p hsa-miR-1250-3p hsa-miR-1252-3p
hsa-miR-1252-5p hsa-miR-125b-2-3p hsa-miR-125b-5p hsa-miR-126-3p hsa-miR-126-5p hsa-miR-1260b hsa-miR-1261 hsa-miR-1262 hsa-miR-1266-5p hsa-miR-1267 hsa-miR-127-5p hsa-miR-1270 hsa-miR-1272 hsa-miR-1273h-5p hsa-miR-1275 hsa-miR-1276 hsa-miR-1277-5p hsa-miR-1281 hsa-miR-1284 hsa-miR-1285-3p hsa-miR-1285-5p hsa-miR-1287-3p hsa-miR-129-5p hsa-miR-1290 hsa-miR-1291
hsa-miR-1295b-3p hsa-miR-1295b-5p hsa-miR-1296-5p hsa-miR-1297 hsa-miR-1298-5p hsa-miR-1301-3p hsa-miR-1303 hsa-miR-1304-3p hsa-miR-1306-5p hsa-miR-1307-3p hsa-miR-130a-3p hsa-miR-130b-3p hsa-miR-130b-5p hsa-miR-1322 hsa-miR-1323 hsa-miR-133a-3p hsa-miR-133b hsa-miR-1343-3p hsa-miR-135b-3p hsa-miR-136-3p hsa-miR-137-3p hsa-miR-138-2-3p hsa-miR-139-3p hsa-miR-140-3p hsa-miR-141-5p
hsa-miR-142-3p hsa-miR-142-5p hsa-miR-145-3p hsa-miR-145-5p hsa-miR-1468-3p hsa-miR-148a-5p hsa-miR-148b-3p hsa-miR-149-3p hsa-miR-149-5p hsa-miR-150-5p hsa-miR-151a-5p hsa-miR-1537-5p hsa-miR-155-5p hsa-miR-15a-3p hsa-miR-15a-5p hsa-miR-15b-5p hsa-miR-16-5p hsa-miR-17-3p hsa-miR-17-5p hsa-miR-181b-5p hsa-miR-182-5p hsa-miR-1827 hsa-miR-183-3p hsa-miR-183-5p hsa-miR-185-3p
hsa-miR-185-5p hsa-miR-186-3p hsa-miR-186-5p hsa-miR-18a-3p hsa-miR-18a-5p hsa-miR-1908-3p hsa-miR-1909-3p hsa-miR-190a-3p hsa-miR-190a-5p hsa-miR-190b-5p hsa-miR-191-5p hsa-miR-1910-3p hsa-miR-1910-5p hsa-miR-1911-3p hsa-miR-1912-3p hsa-miR-1914-3p hsa-miR-1914-5p hsa-miR-1915-3p hsa-miR-192-3p hsa-miR-192-5p hsa-miR-193a-3p hsa-miR-193b-3p hsa-miR-193b-5p hsa-miR-194-3p hsa-miR-194-5p
hsa-miR-195-5p hsa-miR-196a-3p hsa-miR-196a-5p hsa-miR-196b-5p hsa-miR-197-3p hsa-miR-1972 hsa-miR-1976 hsa-miR-199a-3p hsa-miR-199b-3p hsa-miR-19a-3p hsa-miR-19a-5p hsa-miR-19b-1-5p hsa-miR-19b-2-5p hsa-miR-19b-3p hsa-miR-202-3p hsa-miR-202-5p hsa-miR-203a-3p hsa-miR-203a-5p hsa-miR-203b-3p hsa-miR-204-3p hsa-miR-204-5p hsa-miR-205-3p hsa-miR-205-5p hsa-miR-2052 hsa-miR-2053
hsa-miR-206 hsa-miR-20a-5p hsa-miR-20b-3p hsa-miR-20b-5p hsa-miR-21-3p hsa-miR-21-5p hsa-miR-210-3p hsa-miR-211-5p hsa-miR-2113 hsa-miR-2115-3p hsa-miR-214-3p hsa-miR-215-5p hsa-miR-216a-5p hsa-miR-216b-5p hsa-miR-218-5p hsa-miR-219a-2-3p hsa-miR-219b-3p hsa-miR-22-5p hsa-miR-221-3p hsa-miR-221-5p hsa-miR-222-3p hsa-miR-224-3p hsa-miR-224-5p hsa-miR-2276-3p hsa-miR-2355-3p
hsa-miR-23a-3p hsa-miR-23a-5p hsa-miR-23b-3p hsa-miR-23b-5p hsa-miR-24-1-5p hsa-miR-24-2-5p hsa-miR-24-3p hsa-miR-2467-3p hsa-miR-25-3p hsa-miR-2682-3p hsa-miR-26a-5p hsa-miR-26b-5p hsa-miR-27b-3p hsa-miR-27b-5p hsa-miR-28-5p hsa-miR-2861 hsa-miR-296-3p hsa-miR-299-3p hsa-miR-29a-3p hsa-miR-29a-5p hsa-miR-301a-3p hsa-miR-301b-3p hsa-miR-302a-3p hsa-miR-302a-5p hsa-miR-302b-3p
hsa-miR-302c-3p hsa-miR-302d-3p hsa-miR-302e hsa-miR-3064-3p hsa-miR-3064-5p hsa-miR-3065-3p hsa-miR-3065-5p hsa-miR-30a-3p hsa-miR-30a-5p hsa-miR-30b-3p hsa-miR-30b-5p hsa-miR-30c-1-3p hsa-miR-30c-2-3p hsa-miR-30c-5p hsa-miR-3116 hsa-miR-3117-5p hsa-miR-3120-3p hsa-miR-3121-5p hsa-miR-3122 hsa-miR-3127-3p hsa-miR-3129-5p hsa-miR-3130-3p hsa-miR-3130-5p hsa-miR-3133 hsa-miR-3135b
hsa-miR-3137 hsa-miR-3139 hsa-miR-3140-3p hsa-miR-3142 hsa-miR-3144-5p hsa-miR-3147 hsa-miR-3148 hsa-miR-3150b-3p hsa-miR-3153 hsa-miR-3154 hsa-miR-3155a hsa-miR-3155b hsa-miR-3156-5p hsa-miR-3157-3p hsa-miR-3157-5p hsa-miR-3158-5p hsa-miR-3160-3p hsa-miR-3161 hsa-miR-3162-3p hsa-miR-3163 hsa-miR-3165 hsa-miR-3166 hsa-miR-3167 hsa-miR-3168 hsa-miR-3169
hsa-miR-3170 hsa-miR-3173-3p hsa-miR-3173-5p hsa-miR-3174 hsa-miR-3176 hsa-miR-3177-5p hsa-miR-3178 hsa-miR-3183 hsa-miR-3184-5p hsa-miR-3185 hsa-miR-3187-3p hsa-miR-3187-5p hsa-miR-3189-3p hsa-miR-3189-5p hsa-miR-3190-3p hsa-miR-3190-5p hsa-miR-3191-5p hsa-miR-3192-5p hsa-miR-3194-3p hsa-miR-3199 hsa-miR-32-3p hsa-miR-32-5p hsa-miR-3200-5p hsa-miR-3201 hsa-miR-320a-3p
hsa-miR-320b hsa-miR-320c hsa-miR-320d hsa-miR-323a-3p hsa-miR-323a-5p hsa-miR-324-3p hsa-miR-324-5p hsa-miR-325 hsa-miR-326 hsa-miR-328-3p hsa-miR-329-3p hsa-miR-329-5p hsa-miR-330-3p hsa-miR-330-5p hsa-miR-331-3p hsa-miR-335-5p hsa-miR-337-3p hsa-miR-338-3p hsa-miR-338-5p hsa-miR-339-5p hsa-miR-33a-3p hsa-miR-33a-5p hsa-miR-340-5p hsa-miR-342-3p hsa-miR-342-5p
hsa-miR-345-5p hsa-miR-34a-5p hsa-miR-34b-3p hsa-miR-34c-5p hsa-miR-3529-3p hsa-miR-3529-5p hsa-miR-3606-3p hsa-miR-3606-5p hsa-miR-3609 hsa-miR-361-5p hsa-miR-3612 hsa-miR-3613-3p hsa-miR-3613-5p hsa-miR-3614-3p hsa-miR-3614-5p hsa-miR-3619-5p hsa-miR-362-3p hsa-miR-362-5p hsa-miR-3620-3p hsa-miR-3622a-5p hsa-miR-3622b-5p hsa-miR-363-3p hsa-miR-3646 hsa-miR-3650 hsa-miR-3651
hsa-miR-3652 hsa-miR-3659 hsa-miR-365a-3p hsa-miR-365a-5p hsa-miR-365b-3p hsa-miR-365b-5p hsa-miR-3660 hsa-miR-3664-3p hsa-miR-3665 hsa-miR-3666 hsa-miR-3667-3p hsa-miR-367-3p hsa-miR-367-5p hsa-miR-3671 hsa-miR-3672 hsa-miR-3674 hsa-miR-3680-3p hsa-miR-3682-3p hsa-miR-3682-5p hsa-miR-3688-3p hsa-miR-3689a-3p hsa-miR-3689a-5p hsa-miR-3689b-3p hsa-miR-3689b-5p hsa-miR-3689c
hsa-miR-3689d hsa-miR-3689e hsa-miR-3689f hsa-miR-369-3p hsa-miR-3691-3p hsa-miR-3692-3p hsa-miR-370-3p hsa-miR-3714 hsa-miR-371a-5p hsa-miR-372-3p hsa-miR-373-3p hsa-miR-374a-3p hsa-miR-374a-5p hsa-miR-374b-5p hsa-miR-375-3p hsa-miR-376a-3p hsa-miR-376b-3p hsa-miR-377-5p hsa-miR-378a-3p hsa-miR-378a-5p hsa-miR-379-5p hsa-miR-380-5p hsa-miR-382-5p hsa-miR-383-3p hsa-miR-3907
hsa-miR-3908 hsa-miR-3911 hsa-miR-3913-5p hsa-miR-3919 hsa-miR-3922-3p hsa-miR-3923 hsa-miR-3924 hsa-miR-3926 hsa-miR-3929 hsa-miR-3934-5p hsa-miR-3941 hsa-miR-3942-3p hsa-miR-3943 hsa-miR-3976 hsa-miR-409-3p hsa-miR-410-3p hsa-miR-411-5p hsa-miR-412-3p hsa-miR-421 hsa-miR-423-3p hsa-miR-423-5p hsa-miR-424-3p hsa-miR-424-5p hsa-miR-425-3p hsa-miR-425-5p
hsa-miR-4252 hsa-miR-4255 hsa-miR-4256 hsa-miR-4257 hsa-miR-4258 hsa-miR-4259 hsa-miR-4261 hsa-miR-4267 hsa-miR-4269 hsa-miR-4272 hsa-miR-4273 hsa-miR-4279 hsa-miR-4282 hsa-miR-4283 hsa-miR-4284 hsa-miR-4294 hsa-miR-4295 hsa-miR-4297 hsa-miR-4306 hsa-miR-4307 hsa-miR-431-5p hsa-miR-4311 hsa-miR-4313 hsa-miR-4314 hsa-miR-4318
hsa-miR-432-5p hsa-miR-4325 hsa-miR-4327 hsa-miR-4330 hsa-miR-4418 hsa-miR-4421 hsa-miR-4422 hsa-miR-4423-5p hsa-miR-4425 hsa-miR-4426 hsa-miR-4428 hsa-miR-4429 hsa-miR-4430 hsa-miR-4432 hsa-miR-4433a-3p hsa-miR-4433b-3p hsa-miR-4434 hsa-miR-4435 hsa-miR-4436b-5p hsa-miR-4437 hsa-miR-4438 hsa-miR-4442 hsa-miR-4444 hsa-miR-4446-5p hsa-miR-4447
hsa-miR-4448 hsa-miR-4452 hsa-miR-4455 hsa-miR-4456 hsa-miR-4457 hsa-miR-4465 hsa-miR-4466 hsa-miR-4468 hsa-miR-4469 hsa-miR-4470 hsa-miR-4472 hsa-miR-4477a hsa-miR-4478 hsa-miR-448 hsa-miR-4481 hsa-miR-4482-3p hsa-miR-4482-5p hsa-miR-4485-5p hsa-miR-4486 hsa-miR-4487 hsa-miR-4488 hsa-miR-4492 hsa-miR-4494 hsa-miR-4495 hsa-miR-4496
hsa-miR-4498 hsa-miR-449a hsa-miR-449b-5p hsa-miR-4503 hsa-miR-4504 hsa-miR-4505 hsa-miR-4508 hsa-miR-450a-1-3p hsa-miR-450a-5p hsa-miR-450b-3p hsa-miR-450b-5p hsa-miR-4511 hsa-miR-4514 hsa-miR-4516 hsa-miR-4517 hsa-miR-4518 hsa-miR-451b hsa-miR-452-3p hsa-miR-4521 hsa-miR-4522 hsa-miR-4524a-3p hsa-miR-4524a-5p hsa-miR-4524b-3p hsa-miR-4524b-5p hsa-miR-4525
hsa-miR-4526 hsa-miR-4529-5p hsa-miR-4530 hsa-miR-4531 hsa-miR-4533 hsa-miR-4537 hsa-miR-4539 hsa-miR-454-3p hsa-miR-454-5p hsa-miR-4540 hsa-miR-455-3p hsa-miR-4632-3p hsa-miR-4633-3p hsa-miR-4638-5p hsa-miR-4639-5p hsa-miR-4640-5p hsa-miR-4641 hsa-miR-4643 hsa-miR-4644 hsa-miR-4645-5p hsa-miR-4646-5p hsa-miR-4647 hsa-miR-4648 hsa-miR-4649-3p hsa-miR-4649-5p
hsa-miR-4650-5p hsa-miR-4651 hsa-miR-4652-3p hsa-miR-4653-3p hsa-miR-4654 hsa-miR-4659a-5p hsa-miR-4659b-5p hsa-miR-466 hsa-miR-4661-5p hsa-miR-4662a-5p hsa-miR-4662b hsa-miR-4663 hsa-miR-4664-5p hsa-miR-4665-3p hsa-miR-4665-5p hsa-miR-4666a-5p hsa-miR-4668-3p hsa-miR-4668-5p hsa-miR-4670-3p hsa-miR-4672 hsa-miR-4673 hsa-miR-4675 hsa-miR-4676-5p hsa-miR-4677-5p hsa-miR-4680-5p
hsa-miR-4681 hsa-miR-4682 hsa-miR-4683 hsa-miR-4684-5p hsa-miR-4685-5p hsa-miR-4688 hsa-miR-4689 hsa-miR-4690-3p hsa-miR-4691-5p hsa-miR-4692 hsa-miR-4694-3p hsa-miR-4695-5p hsa-miR-4696 hsa-miR-4697-5p hsa-miR-4698 hsa-miR-4699-3p hsa-miR-4699-5p hsa-miR-4701-3p hsa-miR-4701-5p hsa-miR-4704-5p hsa-miR-4709-3p hsa-miR-4710 hsa-miR-4715-3p hsa-miR-4716-5p hsa-miR-4717-5p
hsa-miR-4718 hsa-miR-4719 hsa-miR-4720-3p hsa-miR-4721 hsa-miR-4722-3p hsa-miR-4722-5p hsa-miR-4723-3p hsa-miR-4723-5p hsa-miR-4724-5p hsa-miR-4726-3p hsa-miR-4726-5p hsa-miR-4728-5p hsa-miR-4731-5p hsa-miR-4735-5p hsa-miR-4736 hsa-miR-4738-3p hsa-miR-4738-5p hsa-miR-4740-3p hsa-miR-4741 hsa-miR-4743-5p hsa-miR-4745-5p hsa-miR-4746-3p hsa-miR-4747-3p hsa-miR-4747-5p hsa-miR-4751
hsa-miR-4753-3p hsa-miR-4755-3p hsa-miR-4755-5p hsa-miR-4758-5p hsa-miR-4759 hsa-miR-4761-5p hsa-miR-4762-5p hsa-miR-4763-3p hsa-miR-4766-5p hsa-miR-4767 hsa-miR-4768-3p hsa-miR-4769-5p hsa-miR-4772-3p hsa-miR-4773 hsa-miR-4775 hsa-miR-4776-3p hsa-miR-4777-5p hsa-miR-4778-3p hsa-miR-4780 hsa-miR-4784 hsa-miR-4786-3p hsa-miR-4786-5p hsa-miR-4789-3p hsa-miR-4789-5p hsa-miR-4791
hsa-miR-4793-3p hsa-miR-4794 hsa-miR-4796-3p hsa-miR-4798-3p hsa-miR-4802-3p hsa-miR-483-5p hsa-miR-484 hsa-miR-485-3p hsa-miR-485-5p hsa-miR-486-3p hsa-miR-489-3p hsa-miR-490-3p hsa-miR-490-5p hsa-miR-493-5p hsa-miR-494-3p hsa-miR-495-3p hsa-miR-495-5p hsa-miR-496 hsa-miR-497-3p hsa-miR-497-5p hsa-miR-498-5p hsa-miR-4999-5p hsa-miR-499a-3p hsa-miR-499a-5p hsa-miR-499b-3p
hsa-miR-499b-5p hsa-miR-5000-5p hsa-miR-5001-3p hsa-miR-5001-5p hsa-miR-5002-5p hsa-miR-5004-3p hsa-miR-5006-3p hsa-miR-5008-3p hsa-miR-5009-3p hsa-miR-500a-3p hsa-miR-500a-5p hsa-miR-500b-3p hsa-miR-500b-5p hsa-miR-501-3p hsa-miR-501-5p hsa-miR-5010-5p hsa-miR-5011-5p hsa-miR-502-3p hsa-miR-503-3p hsa-miR-503-5p hsa-miR-504-3p hsa-miR-504-5p hsa-miR-505-3p hsa-miR-505-5p hsa-miR-507
hsa-miR-508-5p hsa-miR-5089-3p hsa-miR-5089-5p hsa-miR-509-3-5p hsa-miR-509-5p hsa-miR-5090 hsa-miR-510-3p hsa-miR-5100 hsa-miR-511-5p hsa-miR-512-3p hsa-miR-513a-3p hsa-miR-513b-5p hsa-miR-513c-3p hsa-miR-5186 hsa-miR-5187-5p hsa-miR-5189-5p hsa-miR-518a-5p hsa-miR-518c-5p hsa-miR-518d-5p hsa-miR-518e-5p hsa-miR-518f-5p hsa-miR-5193 hsa-miR-5194 hsa-miR-5195-3p hsa-miR-5195-5p
hsa-miR-5196-5p hsa-miR-5197-5p hsa-miR-519a-3p hsa-miR-519a-5p hsa-miR-519b-3p hsa-miR-519b-5p hsa-miR-519c-3p hsa-miR-519c-5p hsa-miR-519d-3p hsa-miR-520a-3p hsa-miR-520b-3p hsa-miR-520c-3p hsa-miR-520c-5p hsa-miR-520d-3p hsa-miR-520d-5p hsa-miR-520e-3p hsa-miR-520g-3p hsa-miR-520g-5p hsa-miR-520h hsa-miR-522-3p hsa-miR-522-5p hsa-miR-523-5p hsa-miR-524-5p hsa-miR-526a-5p hsa-miR-526b-3p
hsa-miR-527 hsa-miR-539-3p hsa-miR-539-5p hsa-miR-541-3p hsa-miR-542-3p hsa-miR-542-5p hsa-miR-543 hsa-miR-544a hsa-miR-545-3p hsa-miR-548a-5p hsa-miR-548aa hsa-miR-548ab hsa-miR-548ac hsa-miR-548ad-5p hsa-miR-548ae-3p hsa-miR-548ae-5p hsa-miR-548ag hsa-miR-548ah-3p hsa-miR-548ah-5p hsa-miR-548ai hsa-miR-548aj-3p hsa-miR-548aj-5p hsa-miR-548ak hsa-miR-548am-3p hsa-miR-548am-5p
hsa-miR-548ao-5p hsa-miR-548ap-3p hsa-miR-548ap-5p hsa-miR-548aq-3p hsa-miR-548aq-5p hsa-miR-548ar-5p hsa-miR-548as-3p hsa-miR-548as-5p hsa-miR-548at-3p hsa-miR-548au-3p hsa-miR-548au-5p hsa-miR-548av-5p hsa-miR-548aw hsa-miR-548ax hsa-miR-548ay-3p hsa-miR-548ay-5p hsa-miR-548az-5p hsa-miR-548b-3p hsa-miR-548b-5p hsa-miR-548ba hsa-miR-548bb-3p hsa-miR-548bb-5p hsa-miR-548c-3p hsa-miR-548c-5p hsa-miR-548d-3p
hsa-miR-548d-5p hsa-miR-548e-5p hsa-miR-548f-5p hsa-miR-548g-5p hsa-miR-548h-3p hsa-miR-548h-5p hsa-miR-548i hsa-miR-548j-3p hsa-miR-548j-5p hsa-miR-548k hsa-miR-548m hsa-miR-548n hsa-miR-548o-3p hsa-miR-548o-5p hsa-miR-548p hsa-miR-548q hsa-miR-548s hsa-miR-548t-3p hsa-miR-548t-5p hsa-miR-548w hsa-miR-548x-3p hsa-miR-548x-5p hsa-miR-548y hsa-miR-548z hsa-miR-551b-5p
hsa-miR-552-5p hsa-miR-555 hsa-miR-557 hsa-miR-5571-3p hsa-miR-5571-5p hsa-miR-5572 hsa-miR-558 hsa-miR-5580-3p hsa-miR-5581-5p hsa-miR-5582-3p hsa-miR-5583-3p hsa-miR-5584-5p hsa-miR-5585-3p hsa-miR-5585-5p hsa-miR-5586-3p hsa-miR-5586-5p hsa-miR-5587-5p hsa-miR-5589-5p hsa-miR-559 hsa-miR-5590-3p hsa-miR-5590-5p hsa-miR-562 hsa-miR-563 hsa-miR-5680 hsa-miR-5681b
hsa-miR-5685 hsa-miR-5688 hsa-miR-5691 hsa-miR-5692a hsa-miR-5692b hsa-miR-5692c hsa-miR-5693 hsa-miR-5696 hsa-miR-5697 hsa-miR-5698 hsa-miR-5699-3p hsa-miR-570-3p hsa-miR-570-5p hsa-miR-5701 hsa-miR-5703 hsa-miR-5704 hsa-miR-5705 hsa-miR-571 hsa-miR-574-5p hsa-miR-575 hsa-miR-576-3p hsa-miR-577 hsa-miR-5787 hsa-miR-579-3p hsa-miR-580-3p
hsa-miR-580-5p hsa-miR-583 hsa-miR-587 hsa-miR-588 hsa-miR-590-3p hsa-miR-593-3p hsa-miR-598-3p hsa-miR-599 hsa-miR-603 hsa-miR-605-5p hsa-miR-606 hsa-miR-607 hsa-miR-6071 hsa-miR-6074 hsa-miR-6077 hsa-miR-6079 hsa-miR-608 hsa-miR-6085 hsa-miR-6086 hsa-miR-6089 hsa-miR-612 hsa-miR-6124 hsa-miR-6129 hsa-miR-613 hsa-miR-6134
hsa-miR-615-3p hsa-miR-619-5p hsa-miR-620 hsa-miR-623 hsa-miR-625-3p hsa-miR-625-5p hsa-miR-627-3p hsa-miR-627-5p hsa-miR-628-3p hsa-miR-636 hsa-miR-642a-3p hsa-miR-642b-3p hsa-miR-643 hsa-miR-646 hsa-miR-647 hsa-miR-649 hsa-miR-6499-3p hsa-miR-650 hsa-miR-6500-3p hsa-miR-6500-5p hsa-miR-6501-5p hsa-miR-6503-3p hsa-miR-6504-3p hsa-miR-6504-5p hsa-miR-6505-5p
hsa-miR-6506-5p hsa-miR-6507-5p hsa-miR-6508-3p hsa-miR-6509-3p hsa-miR-6509-5p hsa-miR-651-3p hsa-miR-6511a-5p hsa-miR-6511b-5p hsa-miR-6512-3p hsa-miR-6513-5p hsa-miR-6515-3p hsa-miR-6516-5p hsa-miR-652-3p hsa-miR-653-3p hsa-miR-654-5p hsa-miR-655-5p hsa-miR-657 hsa-miR-660-3p hsa-miR-660-5p hsa-miR-661 hsa-miR-664a-3p hsa-miR-664a-5p hsa-miR-664b-3p hsa-miR-665 hsa-miR-668-3p
hsa-miR-670-3p hsa-miR-670-5p hsa-miR-671-5p hsa-miR-6715a-3p hsa-miR-6715b-3p hsa-miR-6715b-5p hsa-miR-6719-3p hsa-miR-6720-5p hsa-miR-6721-5p hsa-miR-6722-3p hsa-miR-6727-3p hsa-miR-6728-5p hsa-miR-6729-5p hsa-miR-6730-3p hsa-miR-6731-5p hsa-miR-6732-3p hsa-miR-6733-5p hsa-miR-6734-3p hsa-miR-6734-5p hsa-miR-6735-3p hsa-miR-6736-3p hsa-miR-6736-5p hsa-miR-6737-3p hsa-miR-6737-5p hsa-miR-6738-3p
hsa-miR-6738-5p hsa-miR-6739-3p hsa-miR-6739-5p hsa-miR-6741-3p hsa-miR-6741-5p hsa-miR-6742-3p hsa-miR-6743-5p hsa-miR-6746-5p hsa-miR-6747-3p hsa-miR-6747-5p hsa-miR-6749-3p hsa-miR-6749-5p hsa-miR-675-5p hsa-miR-6750-3p hsa-miR-6751-5p hsa-miR-6752-3p hsa-miR-6752-5p hsa-miR-6753-5p hsa-miR-6754-3p hsa-miR-6756-3p hsa-miR-6756-5p hsa-miR-6758-5p hsa-miR-676-3p hsa-miR-6760-3p hsa-miR-6762-5p
hsa-miR-6764-3p hsa-miR-6764-5p hsa-miR-6766-5p hsa-miR-6769a-5p hsa-miR-6769b-3p hsa-miR-6769b-5p hsa-miR-6771-3p hsa-miR-6771-5p hsa-miR-6773-3p hsa-miR-6774-5p hsa-miR-6775-3p hsa-miR-6775-5p hsa-miR-6777-3p hsa-miR-6778-3p hsa-miR-6778-5p hsa-miR-6779-5p hsa-miR-6780a-5p hsa-miR-6781-3p hsa-miR-6781-5p hsa-miR-6782-5p hsa-miR-6783-3p hsa-miR-6783-5p hsa-miR-6785-5p hsa-miR-6787-3p hsa-miR-6788-5p
hsa-miR-6789-3p hsa-miR-6791-3p hsa-miR-6792-3p hsa-miR-6792-5p hsa-miR-6798-5p hsa-miR-6799-3p hsa-miR-6799-5p hsa-miR-6800-3p hsa-miR-6800-5p hsa-miR-6801-3p hsa-miR-6802-3p hsa-miR-6802-5p hsa-miR-6803-5p hsa-miR-6805-3p hsa-miR-6807-5p hsa-miR-6808-5p hsa-miR-6809-3p hsa-miR-6810-3p hsa-miR-6811-5p hsa-miR-6812-5p hsa-miR-6813-5p hsa-miR-6814-5p hsa-miR-6815-5p hsa-miR-6818-3p hsa-miR-6819-3p
hsa-miR-6819-5p hsa-miR-6822-3p hsa-miR-6823-5p hsa-miR-6824-3p hsa-miR-6824-5p hsa-miR-6826-3p hsa-miR-6828-3p hsa-miR-6828-5p hsa-miR-6829-3p hsa-miR-6830-5p hsa-miR-6831-3p hsa-miR-6832-3p hsa-miR-6832-5p hsa-miR-6833-5p hsa-miR-6835-5p hsa-miR-6836-3p hsa-miR-6837-3p hsa-miR-6837-5p hsa-miR-6838-3p hsa-miR-6838-5p hsa-miR-6840-3p hsa-miR-6842-3p hsa-miR-6842-5p hsa-miR-6844 hsa-miR-6845-3p
hsa-miR-6845-5p hsa-miR-6846-5p hsa-miR-6848-5p hsa-miR-6849-3p hsa-miR-6851-3p hsa-miR-6851-5p hsa-miR-6852-5p hsa-miR-6855-5p hsa-miR-6856-3p hsa-miR-6856-5p hsa-miR-6858-3p hsa-miR-6858-5p hsa-miR-6859-3p hsa-miR-6860 hsa-miR-6864-3p hsa-miR-6865-3p hsa-miR-6865-5p hsa-miR-6867-5p hsa-miR-6868-3p hsa-miR-6868-5p hsa-miR-6870-5p hsa-miR-6872-3p hsa-miR-6874-5p hsa-miR-6877-3p hsa-miR-6878-5p
hsa-miR-6880-5p hsa-miR-6883-3p hsa-miR-6883-5p hsa-miR-6884-5p hsa-miR-6886-3p hsa-miR-6887-3p hsa-miR-6888-5p hsa-miR-6890-3p hsa-miR-6890-5p hsa-miR-6891-5p hsa-miR-6893-3p hsa-miR-6893-5p hsa-miR-6895-3p hsa-miR-7-1-3p hsa-miR-7-2-3p hsa-miR-708-3p hsa-miR-708-5p hsa-miR-7106-5p hsa-miR-7110-5p hsa-miR-7111-3p hsa-miR-7111-5p hsa-miR-7113-5p hsa-miR-7114-5p hsa-miR-7151-3p hsa-miR-7156-5p
hsa-miR-7157-3p hsa-miR-7158-3p hsa-miR-7159-3p hsa-miR-7160-3p hsa-miR-7160-5p hsa-miR-744-3p hsa-miR-744-5p hsa-miR-760 hsa-miR-761 hsa-miR-762 hsa-miR-766-3p hsa-miR-766-5p hsa-miR-769-3p hsa-miR-769-5p hsa-miR-7703 hsa-miR-7843-3p hsa-miR-7847-3p hsa-miR-7849-3p hsa-miR-7850-5p hsa-miR-7853-5p hsa-miR-7977 hsa-miR-802 hsa-miR-8052 hsa-miR-8054 hsa-miR-8055
hsa-miR-8057 hsa-miR-8063 hsa-miR-8064 hsa-miR-8065 hsa-miR-8066 hsa-miR-8069 hsa-miR-8070 hsa-miR-8073 hsa-miR-8074 hsa-miR-8077 hsa-miR-8079 hsa-miR-8080 hsa-miR-8085 hsa-miR-8087 hsa-miR-8485 hsa-miR-874-3p hsa-miR-874-5p hsa-miR-876-3p hsa-miR-876-5p hsa-miR-877-3p hsa-miR-877-5p hsa-miR-887-5p hsa-miR-921 hsa-miR-924 hsa-miR-92a-1-5p
hsa-miR-92a-2-5p hsa-miR-92a-3p hsa-miR-92b-3p hsa-miR-93-3p hsa-miR-93-5p hsa-miR-935 hsa-miR-938 hsa-miR-939-3p hsa-miR-940 hsa-miR-942-3p hsa-miR-942-5p hsa-miR-943 hsa-miR-944 hsa-miR-96-5p hsa-miR-98-5p hsa-miR-99a-5p
